Organism: Homo sapiens
Source: ChEA3 tissue library, pancreas
Content: genes co-expressed with the factor in samples of this tissue

Co-expressed genes (300):
CDC37, IKBKG, CEP128, TBXA2R, HMG20B, KRI1, PIF1, ATAD5, NFATC2IP, MLKL, NDE1, STX10, ZMYND8, ARMC7, CHAF1A, MAP4K2, PPAN, TRMT1, MIIP, GRTP1, ARHGAP11B, ABHD14A-ACY1, CCHCR1, SH2B2, GAS2L1,
DCAF15, BRD9, CASP8, AP003068.18, HEXIM2, PUS1, GTPBP3, BRCA2, KLHDC4, TROAP, FANCA, ADAMTSL5, FAM110A, SGO1, CPAP, PRR14, BRIP1, PKN3, PRICKLE3, ACY1, ZNF653, IMPDH1, SNRPA, SPATA20, KRT18P5,
STAG3L1, CEP131, TMCO6, QTGAL, ACTMAP, NDUFV1, TMEM143, SF3A2, DGKD, CARD19, TIMM44, LBHD1, CEP152, SULT1A3, QPCTL, MIS18BP1, SIRT6, INSL3, DBF4B, TONSL, PLEKHA8P1, CCDC137, TACC3, MIER2, GTSE1,
CCNO, TBCD, AC007326.1, TMEM161A, PMS2P3, NECAB3, ADGRE5, DDX11, KIF22, TOP1MT, PARP3, NUP62, SMC6, GALK1, DDX56, MUTYH, NSUN5, DUS3L, TRAF2, PLCB3, POLR2J4, RCCD1, ABHD11, SLC26A6, FBF1,
OSBPL1A, TCOF1, FBXL6, MAD1L1, PRR5, TRIP10, DENND3, SLC29A2, PTGES3L, CCDC18, ODF2, ARHGEF39, UCKL1, ADCK5, TGS1, RRP1, DNMT1, FBXL12, RBM41, GATD1, CENPE, LRRC45, WDR62, MTA1, BOP1,
GATA2, ZNF707, NPRL3, BTN2A3P, LAT, PCSK4, CDK11B, MTG2, ZBTB35, RP11-22B23.1, KIF20B, GRK6, SUGP1, C19orf48P, ACAD9, TAFAZZIN, DDX27, TMEM40, STAG3L3, TRABD2A, HAUS8, GMIP, PRKAR1B, CCT6A3P, GPATCH1,
FASTKD4, STIL, ANKMY1, PIDD1, SIM2, RP11-552F3.12, DDX55, SKA3, C19orf33, DPRXP4, TOMM40, GALE, SLC25A19, DYNC2I2, ZNF296, DDX39A, TRIM14, CCDC150, CEP250, TCERG1, POLL, DDX51, TSEN54, IRF5, PRPF3,
TEDC1, AFG3L1P, RP11-313P13.4, MYO9B, FN3K, NOP2, MAP2K7, MIR1199, POLE, KIF15, MTMR14, BDH1, ATAD3B, CEP72, SIRT7, KMT5C, BTNL9, HROB, SPRN, BARD1, ZGPAT, CC2D1A, POLR1G, RPS6KB2, POLE2,
E2F2, FAM111A, RBM38, YDJC, AC026248.1, ZMYND19, C1orf159, LPAR5, FCHO1, PRMT7, DHX34, CDC25B, PTPN18, C22orf46P, IGHMBP2, ADAT3, UPF3B, EHD1, HSH2D, GALNS, RABEP2, NUP85, HSF1, TRPV1, SERHL2,
PYCR2, XAB2, CCDC102A, SLC25A39, RUVBL2, STK25, NFKBID, FOXRED1, TMEM91, DAGLB, CEP135, ALDH16A1, KIF14, ACOT7, CKAP2L, TUBG2, ADA, IDH3G, PNKP, EMC3-AS1, RASA3, NLRX1, TRABD, FLAD1, DDX10,
FAM86DP, ENO3, DTX2, RP11-274B21.12, GNL3L, UNKL, CCDC138, SPDYE3, CENPF, P2RY11, STK11, ENTREP3, ZNF839, ZC3H18, WRAP73, KRT8P12, RP11-274B21.3, ARRB2, NAA80, USP21, GSTK1, KNL1, HOMER3, SHARPIN, MRPL4,
WASHC1, TCHP, UPK3BP1, NELFA, MORC2, TRIM11, LPAR2, IGF2BP2, FAAP24, ZGLP1, PRR22, TIPE1, SELENOO, ESS2, SAPCD2, INTS11, ASL, ATP2A1, DMC1, VSIG10L, NOD1, PDE4A, NOC4L, AC093838.4, NOM1

Transcription factor: PBX4 (PBX homeobox 4)
